TG(22:4(7Z,10Z,13Z,16Z)/18:3(6Z,9Z,12Z)/22:6(4Z,7Z,10Z,13Z,16Z,19Z))
Homo sapiens, Harmonizome dataset HMDB Metabolites of Enzymes

Link: http://www.hmdb.ca/metabolites/HMDB54791
Set type: metabolite
Association: protein-metabolite associations by manual literature curation
Measurement: association by literature curation

Genes (34):
APOA1, APOA4, APOA5, APOB, APOC3, APOE, CD36, CEL, CES1, CETP, CPT1A, CPT1B, CPT2, DGAT1, DGAT2, LIPA, LIPC, LIPE, LIPF, LIPG, LPL, MGLL, MOGAT1, MOGAT2, MOGAT3,
MTTP, P4HB, PLB1, PNLIP, PNLIPRP1, PNLIPRP2, PNPLA3, PNPLA4, SLC27A1
